Organism: Homo sapiens
Source: Harmonizome dataset GeneRIF Biological Term Annotations
Set type: biological term
Association: gene-biological term associations from literature-supported statements describing functions of genes
Measurement: association by literature curation

Genes (19):
RORA NCOR1 CLOCK NR1H3 NR1D2 BMAL1 IL10 NPAS2 FABP7 PER3 NR1D1 TGFB2 BRINP1 HDAC3 PPARG PER1 PER2 CRY2 DBP

Gene set: reverbalpha
